# Megakaryocyte, Umbilical cord blood

Organism: Homo sapiens
Source: CellMarker 2.0
Tissue: Umbilical cord blood
Condition: normal

Marker genes (4):
- ITGB3 (integrin subunit beta 3): reported as CD61; experiment (PMID 23508472, 25532425)
- CD34 (CD34 molecule): experiment (PMID 25532425)
- CD41a: experiment (PMID 25532425)
- ITGA2B (integrin subunit alpha 2b): reported as CD41; experiment (PMID 23508472)

Cell Ontology: CL:0000556
Papers: The High Yield Expansion and Megakaryocytic Differentiation of Human Umbilical Cord Blood CD133(+) Cells. Cell journal 2011 (PMID 23508472) | Phenotypic and functional comparison of mobilized peripheral blood versus umbilical cord blood megakaryocyte populations. Cytotherapy 2014 (PMID 25532425)
